Organism: Homo sapiens
Source: Harmonizome dataset InterPro Predicted Protein Domain Annotations
Set type: protein domain
Association: protein-protein domain associations by sequence similarity to domain signatures
Measurement: association by computational motif search

Genes (10):
PLA2G2D, PLA2G3, OC90, PLA2G5, PLA2G1B, PLA2G2F, PLA2G2A, PLA2G10, PLA2G2E, PROCA1

Set: Phospholipase A2
Link: https://www.ebi.ac.uk/interpro/entry/IPR001211
